Organism: Homo sapiens
Source: Harmonizome dataset Pathway Commons Protein-Protein Interactions
Set type: interacting protein
Association: protein-protein associations from low-throughput or high-throughput protein-protein interaction data
Measurement: association by data aggregation

Genes (2):
FANCA, EXOSC5

Gene set: LIPG
lipase, endothelial. The protein encoded by this gene has substantial phospholipase activity and may be involved in lipoprotein metabolism and vascular biology. This protein is designated a member of the TG lipase family by its sequence and characteristic lid region which provides substrate specificity for enzymes of the TG lipase family. [provided by RefSeq, Jul 2008] (NCBI Entrez Gene Database, 9388)
Link: http://www.ncbi.nlm.nih.gov/gene/9388
